# NITAZOXANIDE

Organism: Homo sapiens
Source: Harmonizome dataset DGIdb Drug Targets 2026
Set type: drug
Association: protein-drug associations by data aggregation and curation
Measurement: association by data aggregation

Genes (12):
PKM AHR NPSR1 SMN2 SMN1 NPC1 MAPT TP53 VDR NFE2L2 CYP3A4 AR

Link: https://dgidb.org/results?searchType=drug&searchTerms=NITAZOXANIDE
